Organism: Homo sapiens
Source: Alliance of Genome Resources disease annotations
Evidence codes: IAGP association of genotype and phenotype; IDA direct assay; IEA electronic annotation; IEP expression pattern

Associated genes (14):
- F2 (coagulation factor II, thrombin): marker via orthology, IEA based on F2 (Rno) | implicated, IAGP PMID:21067798
- IL1RN (interleukin 1 receptor antagonist): implicated, IAGP PMID:17258699
- CASR (calcium sensing receptor): implicated, IAGP PMID:21183554; IAGP PMID:17018660; IAGP PMID:21966463; 1 more
- CA2 (carbonic anhydrase 2): marker via orthology, IEA based on Ca2 (Rno)
- CD44 (CD44 molecule (IN blood group)): marker via orthology, IEA based on Cd44 (Rno)
- OXGR1 (oxoglutarate receptor 1): implicated, IAGP
- BGLAP (bone gamma-carboxyglutamate protein): marker, IEP PMID:21908029
- FN1 (fibronectin 1): marker via orthology, IEA based on Fn1 (Rno) | implicated, IAGP PMID:19616291
- MGP (matrix Gla protein): implicated via orthology, IEA based on Mgp (Rno)
- AMBP (alpha-1-microglobulin/bikunin precursor): marker via orthology, IEA based on Ambp (Rno) | marker, IEP PMID:16622176
- SLC26A1 (solute carrier family 26 member 1): implicated, IAGP
- SPP1 (secreted phosphoprotein 1): implicated, IDA PMID:15954903 | marker via orthology, IEA based on Spp1 (Rno)
- PTH (parathyroid hormone): marker, IEP PMID:23470222
- MPO (myeloperoxidase): marker, IEP PMID:18022927

Further genes annotated to more specific terms (7):
- CLCN5 (Cl-/H+ antiporter 5)
- NHERF1 (NHERF family PDZ scaffold protein 1)
- NHERF2 (NHERF family PDZ scaffold protein 2)
- NHERF4 (NHERF family PDZ scaffold protein 4)
- PDZK1 (PDZ domain containing 1)
- PDZK1P1 (PDZ domain containing 1 pseudogene 1)
- SLC34A1 (solute carrier family 34 member 1)

Disease: calcium oxalate nephrolithiasis
A nephrolithiasis that is characterized by characterized by stones composed of calcium oxalate and that has material basis in compound heterozygous mutation in the SLC26A1 gene on chromosome 4p16.
Identifier: DOID:0080652
Synonyms: calcium oxalate urolithiasis; CAON
Parent terms: is a nephrolithiasis
Child terms with annotated genes: hypophosphatemic nephrolithiasis/osteoporosis (6); X-linked nephrolithiasis type I (1)
